Phenotype: utilization of sulfur source: absent (sulfate)
Species: Nakaseomyces glabratus CBS 138
Database: Candida Genome Database phenotype annotations
Parent terms: is a utilization of sulfur source: absent

Genes whose perturbation gives this phenotype (1):
- MET15: null, haploid, classical genetics, mutant is unable to utilize inorganic sufate PMID:20966090
